# SRPK2 (SRSF protein kinase 2)

Organism: Homo sapiens
Source: KEA3, PhosD.All library
Content: substrates predicted by PhosD

Predicted substrates (414):
POU5F1, CHD3, VAV1, KDM1A, COPS5, SMAD1, BAIAP2, ERN1, CAMKK2, ASB2, PRP4K, SREBF2, GSK3B, NOTCH1, MEOX1, SH3KBP1, PRKCZ, GRK2, RPS6KA2, TP73, SIX3, RCOR1, ELAVL1, RAF1, STAT5B,
SRSF6, NCBP3, RBBP6, TP53, PRRX1, KSR2, EEF2K, DNMT1, PSG9, HNRNPH1, CDK13, PRKCQ, NKX2-5, SRSF12, IL6ST, CRK, CLK1, FUS, TERF1, MITF, EPOR, ITSN1, DCC, PRRX2, IKBKB,
ARNT, CAMK1D, NUAK2, CAMK1, RIPK2, NFKB2, COPS6, VAV2, NUP50, KCNH2, HNRNPH3, PBK, CSNK1G2, SHANK3, PPARGC1A, U2AF2, IRF5, CDC5L, MAPK13, ACVR1B, MDC1, CSNK2A1, SREBF1, PRKCD, STK40,
SRSF5, GATA2, WWP1, PPP1R12B, KSR1, PLD2, NLK, MTA1, EPS8L3, HIF3A, SMURF1, BRAF, NXF1, CACNB2, KCNJ12, SRSF9, GATA1, IRAK1, INSR, NELFE, PTK2B, EIF3B, CASK, CDK7, PPP1R10,
FRS2, STAT3, TGFBR2, CTTN, NTRK3, RPS6KA1, SRSF7, SPTBN1, LRRN4CL, EIF4B, AKAP13, TJP2, NUP153, LIFR, GSK3A, MAP3K3, SNIP1, GRB2, ZRSR2, SRSF2, NCOA3, HNRNPF, SYK, RPS6KB1, PHYHIP,
REL, ENOX2, MAPK8, CAMK4, HNRNPH2, IRS1, MYOD1, BCR, MTOR, RPS6KA4, SMAD5, ARRB2, RBM8A, RUNX2, SORL1, PBX2, CILK1, MAPK9, EPAS1, SASH3, EPB41L1, PABPC1, SREK1, AKAP17A, MAPK1,
CHEK1, NOXA1, SGK1, LARP4, PRKDC, HNRNPCL1, LEF1, CDK3, HAND1, RBM4, TRA2B, DLX1, PIK3CB, HNRNPA2B1, AKT1, MAP2K1, LIMK1, HNRNPC, CYTH1, SRSF3, ECT2, SNRPA, HNRNPUL1, RNPS1, NCOR1,
SART3, ANKRD28, EIF3F, MKNK2, ATF7IP, SNRNP70, PECAM1, NKX2-1, TGFBR1, PIK3CA, PASK, CDK12, SOS1, APBB2, CLPB, CD19, MAPK14, HNRNPA1, NCK1, UBTF, CSNK1D, NEK2, IFNAR1, RELB, GRK5,
CDKN2A, MDM4, MYB, SOX10, AFAP1, CLK3, SRSF11, NXPE4, STAT1, VRK1, GAB1, TTN, TIAM1, MKNK1, NUCLEOLIN, HNRNPA0, DYRK1B, SMAD4, SRC, SRSF1, NCOA2, SRSF10, EGFR, RBM7, RBM39,
PRKG1, STAT5A, PIK3R1, POU2F1, SRPK2, PRKACG, PDPK1, FAM90A1, PTBP1, MAPKAPK3, TCF3, TNIK, BARD1, L1CAM, RBM15, IRF3, SMAD9, PLK3, STK11, MAP2K4, TRA2A, TGIF1, PACSIN3, MAPKAPK5, PAK1,
TNKS2, ARNT2, CAMK2G, HAND2, CDK2, FEM1B, ALYREF, RYK, RASGRP3, TIAL1, SMAD7, CDK4, PIAS4, EZH2, RBM23, CHUK, NEK6, BMAL1, SFPQ, STK35, ATR, MAX, CDK16, SH3GLB1, EWSR1,
CHD7, BIN1, MTPN, PRKAA1, PPP1R8, SRSF4, PLK1, MAP3K10, SMAD3, IRF7, SRPK3, HHEX, PAK4, SOX2, TCF12, HNRNPD, HECW2, ADAP1, MPP3, TSSK3, CNKSR1, SMAD6, MAPKAPK2, ALX4, SRSF8,
NOTCH4, DYRK1A, LRRK2, PIAS2, TP63, AURKA, LCK, MAPK6, FCGR2B, MAP3K1, PAK2, TFE3, RBFOX2, ZEB2, ALK, DAPK1, ITK, NCOA1, HOMER3, RELA, RPS6KA3, U2AF1, EPB41L4A, PRKACB, NKX3-2,
PRKCE, ARHGAP12, ITGB4, VASP, SNRNP35, ARHGEF2, CRKL, GAB2, TAF15, FLNC, PAX3, EIF2AK4, PLCB1, PTPN13, HMGB1, SHC1, HIF1A, CLK2, PRKCB, DAB2, TRIP10, ENAH, EIF3H, PSG2, SOX12,
ARRB1, HOXA9, PHOX2A, NMI, SRPK1, KIR2DS1, SYNCRIP, GRB10, SHANK1, ACIN1, TRIB3, CDKN2C, ARHGAP9, MAP2K2, NFKB1, CD8A, CPSF6, PER1, BHLHE41, HOXC8, IRF8, SORBS3, PRKCA, CDK6, HNRNPAB,
HNRNPM, NCK2, SMAD2, CAMK2D, ITCH, IGF1R, ATM, FN1, SIK1, ZRANB2, MAPK3, CSK, FYN, HMG20A, HNRNPDL, PABPC4, HOXA3, RBM14, PTPRB, KCNJ4, RET, GATA4, HOXC4, ABL1, PIAS1,
NCF4, MAPK12, POU3F3, MTA2, PLCG1, LYN, NUMB, PAX6, POU3F2, IBTK, AKT3, SMURF2, MYC, PIAS3
